EXOSC9
Homo sapiens, miEAA, NPInter mature

microRNAs (10):
- hsa-miR-103a-2-5p
- hsa-miR-130a-3p
- hsa-miR-16-1-3p
- hsa-miR-195-3p
- hsa-miR-320b
- hsa-miR-320c
- hsa-miR-338-3p
- hsa-miR-369-3p
- hsa-miR-370-3p
- hsa-miR-4429
